Gene list: PMC7241359 F1
Species: Homo sapiens
Database: Enrichr library PFOCR Pathways 2023
Study: PMC7241359
Set type: genes read from a pathway figure of a published paper
Resource: https://pfocr.wikipathways.org/

Genes (12):
- ACE2 (angiotensin converting enzyme 2)
- ATIC (5-aminoimidazole-4-carboxamide ribonucleotide formyltransferase/IMP cyclohydrolase)
- DHFR (dihydrofolate reductase)
- FOS (Fos proto-oncogene, AP-1 transcription factor subunit)
- HMGB1 (high mobility group box 1)
- JUN (Jun proto-oncogene, AP-1 transcription factor subunit)
- MTHFR (methylenetetrahydrofolate reductase)
- RFC1 (replication factor C subunit 1)
- TH (tyrosine hydroxylase)
- TLR2 (toll like receptor 2)
- TLR4 (toll like receptor 4)
- TYMS (thymidylate synthetase)
